Organism: Homo sapiens
Source: Probes & Drugs

Targets (9):
- ADAM10 (ADAM metallopeptidase domain 10): biochemical pActivity 4.48
- ADAM17 (ADAM metallopeptidase domain 17): biochemical pActivity 5.24
- ADAM8 (ADAM metallopeptidase domain 8): biochemical pActivity 5.65
- ADAMTS12 (ADAM metallopeptidase with thrombospondin type 1 motif 12): inhibitor; biochemical pActivity 7.52
- ADAMTS4 (ADAM metallopeptidase with thrombospondin type 1 motif 4): biochemical pActivity 5.17
- ADAMTS5 (ADAM metallopeptidase with thrombospondin type 1 motif 5): biochemical pActivity 5.0
- ADAMTS7 (ADAM metallopeptidase with thrombospondin type 1 motif 7): inhibitor; biochemical pActivity 8.24
- MMP12 (matrix metallopeptidase 12): biochemical pActivity 5.27
- MMP15 (matrix metallopeptidase 15): biochemical pActivity 4.11

Compound: BAY-9835
